# MP:0003447 decreased tumor growth/size

Organism: Mus musculus
Source: Enrichr library MGI Mammalian Phenotype 2017
Set type: genes associated with a phenotype

Genes (49):
Hprt1, Idh2, Cd44, Cav2, Fzr1, Ace, Apc, Mmp13, Gzmb, Plg, Pld1, Muc1, Il1b, Il12rb2, Msi2, Kit, Ptp4a3, Arl6ip5, Stag1, Trim27, Ptger2, Mmp2, Ets2, Pdcd1, Id1,
Gpnmb, Mgat5, Cd248, Cybb, Trp53, Gpr4, Adam9, Ralgds, Fbln5, Plau, Cxcr2, Ccr2, Ptger1, Pgf, Gpr68, Arhgef4, Skil, Loxl2, Anxa1, Il6ra, Rhoj, Fbxw7as1, H2ax, Nrp1
